# MP:0008681 increased interleukin-17 secretion

Organism: Mus musculus
Source: Enrichr library MGI Mammalian Phenotype 2017
Set type: genes associated with a phenotype

Genes (29):
Bhlhe41, Clec4d, Clec4n, Flg, Gpr15, Havcr1, Ifng, Il17ra, Il17rc, Mefv, Mir125a, Mmp13, Nckap1l, Nfil3, Nlrp3, Pip4k2c, Plcd1, Rnf128, Slc33a1, Tbx21, Thbs1, THUMPD3-AS1, Timd4, Tnfaip8, Tnfsf13,
Tsc22d3, Vsir, Vtcn1, Zap70
